RPS3 (Homo sapiens): relations recorded in curated interaction databases (part 2 of 2)

RPS3 interacts with RNF113A (BioGRID) [PMID 35819319]; RNF138 (BioGRID) [PMID 29371697]; RNF169 (BioGRID) [PMID 28325877]; RNF20 (BioGRID) [PMID 27557628]; RNF31 (BioGRID) [PMID 27545878]; RNF4 (BioGRID) [PMID 29180619]; RNF8 (BioGRID) [PMID 35831895]; RO60 (BioGRID) [PMID 35831314]; RPL10 (IntAct/BioGRID) [PMID 26344197, 26496610, 27184079]; RPL10A (IntAct/BioGRID) [PMID 22939629, 25901680, 26344197, 29143818]; RPL10L (IntAct/BioGRID) [PMID 22939629, 25901680, 29143818]; RPL11 (IntAct/BioGRID) [PMID 22939629, 25901680, 26344197, 29143818, 35271311]; RPL12 (BioGRID) [PMID 22939629, 26344197]; RPL13 (IntAct/BioGRID) [PMID 22939629, 25901680, 26344197, 29143818]; RPL13A (IntAct/BioGRID) [PMID 25901680, 26184334, 26344197, 29143818]; RPL14 (IntAct/BioGRID) [PMID 22939629, 25901680, 26184334, 26344197, 29143818]; RPL15 (IntAct/BioGRID) [PMID 22939629, 25901680, 26344197, 29143818]; RPL17 (IntAct/BioGRID) [PMID 22939629, 25901680, 26344197, 29143818, 33961781]; RPL18 (IntAct/BioGRID) [PMID 22939629, 25901680, 26344197, 29143818]; RPL18A (IntAct/BioGRID) [PMID 22939629, 25901680, 26344197, 29143818]; RPL19 (IntAct/BioGRID) [PMID 22939629, 25901680, 26344197, 29143818, 33961781]; RPL21 (IntAct/BioGRID) [PMID 22939629, 25901680, 26344197, 29143818]; RPL22 (IntAct/BioGRID) [PMID 22939629, 25901680, 26344197, 29143818]; RPL23 (IntAct/BioGRID) [PMID 22939629, 25901680, 26344197, 29143818]; RPL23A (IntAct/BioGRID) [PMID 22939629, 25901680, 26344197, 29143818, 33961781].
RPS3 interacts with RPL24 (IntAct/BioGRID) [PMID 22939629, 25901680, 26184334, 26344197, 29143818]; RPL26 (IntAct/BioGRID) [PMID 22323517, 25901680, 26344197, 29143818, 30626644, 33961781]; RPL26L1 (BioGRID) [PMID 33961781]; RPL27 (IntAct/BioGRID) [PMID 25901680, 26344197, 29143818]; RPL27A (IntAct/BioGRID) [PMID 22939629, 25901680, 26344197, 29143818]; RPL28 (IntAct/BioGRID) [PMID 22863883, 25901680, 29143818]; RPL29 (IntAct/BioGRID) [PMID 22939629, 25901680, 26184334, 29143818]; RPL3 (IntAct/BioGRID) [PMID 22939629, 25901680, 26344197, 27184079, 29143818, 33961781]; RPL30 (IntAct/BioGRID) [PMID 22939629, 25901680, 26344197, 29143818]; RPL31 (IntAct/BioGRID) [PMID 22939629, 25901680, 26344197, 29143818, 33961781]; RPL32 (IntAct/BioGRID) [PMID 22939629, 25901680, 26344197, 29143818]; RPL34 (IntAct/BioGRID) [PMID 25901680, 26344197, 29143818]; RPL35 (IntAct/BioGRID) [PMID 25901680, 26344197, 29143818, 33961781]; RPL35A (IntAct/BioGRID) [PMID 25901680, 26344197, 29143818]; RPL36 (IntAct/BioGRID) [PMID 25901680, 26344197, 29143818]; RPL36A (IntAct) [PMID 25901680, 29143818]; RPL36AL (BioGRID) [PMID 33961781]; RPL37 (IntAct/BioGRID) [PMID 25901680, 26344197, 29143818]; RPL37A (IntAct/BioGRID) [PMID 22939629, 25901680, 26344197, 29143818]; RPL38 (IntAct/BioGRID) [PMID 25901680, 26344197, 29143818]; RPL39 (IntAct) [PMID 25901680, 29143818]; RPL4 (IntAct/DIP/BioGRID) [PMID 22939629, 25866880, 25901680, 26344197, 29143818, 35271311]; RPL41 (IntAct) [PMID 25901680, 27184079, 29143818]; RPL5 (IntAct/DIP/BioGRID) [PMID 22939629, 25866880, 25901680, 26344197, 29143818, 35271311]; RPL6 (IntAct/BioGRID) [PMID 22939629, 25901680, 26344197, 29143818].
RPS3 interacts with RPL7 (IntAct/BioGRID) [PMID 22939629, 25901680, 26184334, 26344197, 29143818]; RPL7A (IntAct/BioGRID) [PMID 22939629, 25901680, 26344197, 29143818]; RPL8 (IntAct/BioGRID) [PMID 22939629, 25901680, 26344197, 29143818]; RPL9 (IntAct/BioGRID) [PMID 16169070, 22939629, 25901680, 26344197, 29143818]; RPL9P7 (IntAct/BioGRID) [PMID 16169070, 22939629, 25901680, 26344197, 29143818]; RPL9P8 (IntAct/BioGRID) [PMID 16169070, 22939629, 25901680, 26344197, 29143818]; RPLP0 (BioGRID) [PMID 22939629, 26344197, 35831314]; RPLP0P6 (BioGRID) [PMID 22939629]; RPLP1 (IntAct/BioGRID) [PMID 22939629, 26344197, 27184079]; RPLP2 (BioGRID) [PMID 22939629, 26344197]; RPS10 (IntAct/BioGRID) [PMID 22863883, 22939629, 25901680, 26344197, 29143818, 30021884 and 2 more]; RPS10P5 (BioGRID) [PMID 22939629]; RPS11 (IntAct/BioGRID) [PMID 22863883, 22939629, 25901680, 26344197, 29143818, 35271311]; RPS12 (IntAct/BioGRID) [PMID 22863883, 22939629, 26344197, 29143818, 35831314]; RPS13 (IntAct/BioGRID) [PMID 22863883, 22939629, 25901680, 26184334, 26344197, 29143818 and 1 more]; RPS14 (IntAct/BioGRID) [PMID 22863883, 22939629, 25901680, 26344197, 29143818, 33961781 and 1 more]; RPS15 (IntAct/BioGRID) [PMID 22939629, 25901680, 26344197, 29143818, 33961781, 35831314]; RPS15A (IntAct/BioGRID) [PMID 22863883, 22939629, 25901680, 26344197, 29143818, 35831314]; RPS16 (IntAct/BioGRID) [PMID 22863883, 22939629, 25901680, 26344197, 29143818, 33961781 and 1 more]; RPS17 (IntAct/BioGRID) [PMID 22863883, 22939629, 25901680, 29143818, 33961781, 35831314]; RPS18 (IntAct/BioGRID) [PMID 22863883, 25901680, 26344197, 29143818, 33961781]; RPS19 (IntAct/BioGRID) [PMID 22863883, 22939629, 25901680, 26344197, 29143818, 33961781 and 1 more]; RPS2 (IntAct/BioGRID) [PMID 22863883, 22939629, 23612971, 25901680, 26186194, 26344197 and 4 more]; RPS20 (IntAct/DIP/BioGRID) [PMID 22863883, 22939629, 25866880, 25901680, 26344197, 29143818 and 3 more]; RPS21 (IntAct/BioGRID) [PMID 22863883, 22939629, 25901680, 29143818, 35831314].
RPS3 interacts with RPS23 (IntAct/BioGRID) [PMID 22863883, 22939629, 25901680, 26344197, 29143818, 35831314]; RPS24 (IntAct/BioGRID) [PMID 22863883, 22939629, 25901680, 29143818, 33961781]; RPS25 (IntAct/BioGRID) [PMID 22863883, 22939629, 25901680, 26344197, 29143818, 33961781 and 1 more]; RPS26 (IntAct/BioGRID) [PMID 22863883, 22939629, 25901680, 26344197, 29143818]; RPS27 (IntAct/BioGRID) [PMID 22863883, 25901680, 26344197, 29143818, 35831314]; RPS27A (IntAct/BioGRID) [PMID 22939629, 25901680, 29143818, 33961781]; RPS27L (BioGRID) [PMID 22939629]; RPS28 (IntAct/BioGRID) [PMID 22863883, 22939629, 25901680, 29143818, 33961781, 35831314]; RPS29 (IntAct/BioGRID) [PMID 22863883, 22939629, 25901680, 26344197, 29143818]; RPS3A (IntAct/BioGRID) [PMID 22863883, 22939629, 25901680, 26344197, 29143818, 33961781 and 1 more]; RPS4X (IntAct/BioGRID) [PMID 6188845, 22863883, 22939629, 25901680, 26184334, 26344197 and 1 more]; RPS5 (IntAct/BioGRID) [PMID 22863883, 22939629, 25901680, 26344197, 29143818, 33961781 and 1 more]; RPS6 (IntAct/BioGRID) [PMID 22863883, 22939629, 25901680, 26344197, 27184079, 29143818 and 2 more]; RPS6KB2 (BioGRID) [PMID 25324306, 30320934]; RPS7 (IntAct/BioGRID) [PMID 22863883, 22939629, 25901680, 26344197, 29143818, 35831314]; RPS8 (IntAct/BioGRID) [PMID 22863883, 22939629, 25901680, 26184334, 26344197, 29143818 and 1 more]; RPS9 (IntAct/BioGRID) [PMID 22863883, 22939629, 25901680, 26344197, 29143818, 33961781 and 1 more]; RPSA (IntAct/BioGRID) [PMID 22863883, 22939629, 25901680, 26344197, 28514442, 29143818 and 2 more]; RPSA2 (BioGRID) [PMID 33961781]; RRP12 (BioGRID) [PMID 33961781]; RRP1B (IntAct) [PMID 20926688]; RRP7A (BioGRID) [PMID 33961781]; RRS1 (IntAct/BioGRID) [PMID 28514442, 33961781]; RSBN1 (BioGRID) [PMID 33961781]; RSBN1L (BioGRID) [PMID 33961781].
RPS3 interacts with RSL1D1 (BioGRID) [PMID 33961781]; RUFY1 (BioGRID) [PMID 36282215]; SAR1A (BioGRID) [PMID 35844135]; SAR1B (BioGRID) [PMID 35844135]; SART3 (IntAct/BioGRID) [PMID 28514442]; SBDS (BioGRID) [PMID 19602484]; SCAF1 (BioGRID) [PMID 33961781]; SCD (BioGRID) [PMID 26344197]; SEC61B (BioGRID) [PMID 35271311]; SERBP1 (BioGRID) [PMID 22863883]; SERPINA5 (IntAct) [PMID 24388360]; SFN (BioGRID) [PMID 17361185]; SH3BGRL (BioGRID) [PMID 34870550]; SKI (BioGRID) [PMID 25670202]; SLC25A5 (BioGRID) [PMID 22939629]; SMURF1 (BioGRID) [PMID 23184937]; SNAI1 (BioGRID) [PMID 29331416]; SNCA (BioGRID) [PMID 36634849]; SND1 (BioGRID) [PMID 22939629]; SNRNP70 (BioGRID) [PMID 29802200]; SNRPD3 (IntAct) [PMID 26184334]; SNU13 (BioGRID) [PMID 22939629]; SNW1 (IntAct) [PMID 20467437]; SOX2 (BioGRID) [PMID 21280222]; SPDL1 (BioGRID) [PMID 30258100].
RPS3 interacts with SPOP (BioGRID) [PMID 32905556]; SPRTN (BioGRID) [PMID 33567341]; SRBD1 (BioGRID) [PMID 33961781]; SREK1 (BioGRID) [PMID 33961781]; SRFBP1 (BioGRID) [PMID 33961781]; SRP14 (BioGRID) [PMID 35271311]; SRP19 (BioGRID) [PMID 35271311]; SRP68 (BioGRID) [PMID 35271311]; SRP72 (BioGRID) [PMID 35271311]; SRP9 (BioGRID) [PMID 35271311]; SRRM2 (IntAct) [PMID 26184334]; SRSF1 (BioGRID) [PMID 33961781]; SRSF12 (BioGRID) [PMID 33961781]; SRSF5 (BioGRID) [PMID 33961781]; SRSF6 (BioGRID) [PMID 33961781]; SSB (BioGRID) [PMID 26344197]; STAU1 (BioGRID) [PMID 23125841, 33961781]; STAU2 (BioGRID) [PMID 33961781]; STIP1 (BioGRID) [PMID 33239621]; STK4 (IntAct) [PMID 23386615]; STRBP (BioGRID) [PMID 33961781]; SUMO1 (BioGRID) [PMID 21968017]; SUMO2 (BioGRID) [PMID 32786267]; SYNCRIP (BioGRID) [PMID 33961781, 35831314]; TAF1 (BIND) [PMID 12808131].
RPS3 interacts with TARDBP (BioGRID) [PMID 20020773]; TCP1 (BioGRID) [PMID 22939629]; TFCP2 (BioGRID) [PMID 31501420]; TGFB1 (BioGRID) [PMID 27684187]; THAP12 (BioGRID) [PMID 33961781]; THAP3 (BioGRID) [PMID 33961781]; TLE2 (BioGRID) [PMID 37689310]; TNF (BioGRID) [PMID 27545878]; TNFAIP8L1 (BioGRID) [PMID 35152003]; TNFRSF1A (IntAct) [PMID 14743216]; TNFRSF1B (IntAct) [PMID 14743216]; TOE1 (BioGRID) [PMID 33961781]; TOLLIP (BioGRID) [PMID 33545068]; TOP2A (BioGRID) [PMID 35271311]; TP53 (IntAct/BioGRID) [PMID 19656744, 31152661]; TPM1 (BioGRID) [PMID 22939629]; TPT1 (IntAct) [PMID 27607350]; TRADD (IntAct) [PMID 14743216]; TRAF1 (IntAct) [PMID 14743216]; TRAF2 (BioGRID) [PMID 23188828]; TRAP1 (BioGRID) [PMID 34079125]; TRIM23 (BioGRID) [PMID 35844135]; TRIM24 (BioGRID) [PMID 35803934]; TRIM25 (IntAct/BioGRID) [PMID 22810585, 29117863]; TRIM26 (BioGRID) [PMID 33869196].
RPS3 interacts with TRIM28 (BioGRID) [PMID 29955894]; TRIM31 (BioGRID) [PMID 34650049]; TRIM37 (BioGRID) [PMID 33194618]; TRIM4 (BioGRID) [PMID 35843886]; TRIM6 (BioGRID) [PMID 31992359]; TRIM67 (BioGRID) [PMID 36215168]; TRIM71 (BioGRID) [PMID 33961781]; TRIP4 (BioGRID) [PMID 27684187, 33961781]; TSNAX (IntAct/BioGRID) [PMID 26496610]; TSR1 (BioGRID) [PMID 22863883, 33961781, 35271311]; TUBA1A (IntAct) [PMID 27291054]; TUBB3 (IntAct) [PMID 27291054]; TUBG1 (BioGRID) [PMID 23443559]; TUBGCP2 (BioGRID) [PMID 23443559]; TUBGCP3 (BioGRID) [PMID 23443559]; TUBGCP4 (BioGRID) [PMID 23443559]; TUFM (BioGRID) [PMID 22939629]; TUT7 (BioGRID) [PMID 33961781]; TXNL4B (BioGRID) [PMID 21048991]; U2SURP (BioGRID) [PMID 33961781]; UBA52 (IntAct/BioGRID) [PMID 22939629, 25901680, 29143818]; UBB (BioGRID) [PMID 22939629]; UBC (BioGRID) [PMID 22939629, 28190767]; UBE2I (BioGRID) [PMID 21968017]; UBE2M (BioGRID) [PMID 28581483].
RPS3 interacts with UBL4A (BioGRID) [PMID 23246001]; UBQLN2 (BioGRID) [PMID 30442662]; UBXN6 (BioGRID) [PMID 22337587]; UFL1 (BioGRID) [PMID 32807901]; UNK (BioGRID) [PMID 25737280]; UPF1 (IntAct/BioGRID) [PMID 19417104]; USE1 (IntAct) [PMID 19369418]; USP14 (BioGRID) [PMID 30425250]; USP42 (BioGRID) [PMID 33961781]; USP7 (BioGRID) [PMID 34619150, 36243803]; VCAM1 (IntAct/BioGRID) [PMID 19738201, 22623428]; VCP (BioGRID) [PMID 23443559, 35562734]; VHL (BioGRID) [PMID 21942715, 23612971]; VIRMA (BioGRID) [PMID 29507755]; VRK1 (BioGRID) [PMID 28927264]; WBP2 (BioGRID) [PMID 27578003]; WDR5 (BioGRID) [PMID 33022573, 37689310]; WDR77 (BioGRID) [PMID 28977470]; WSB2 (BioGRID) [PMID 37689310]; WWP2 (BioGRID) [PMID 31048545]; XPO1 (BioGRID) [PMID 26673895]; YAP1 (BioGRID) [PMID 27684187, 31501420]; YBX1 (IntAct/BioGRID) [PMID 26184334, 33961781, 35831314]; YBX2 (BioGRID) [PMID 33961781, 35831314]; YBX3 (IntAct/BioGRID) [PMID 26184334, 33961781].
RPS3 interacts with YTHDC1 (BioGRID) [PMID 33961781]; YTHDC2 (BioGRID) [PMID 33961781]; YTHDF1 (BioGRID) [PMID 33961781]; YWHAE (IntAct/BioGRID) [PMID 20462248, 26184334]; YWHAQ (BioGRID) [PMID 15161933, 20618440]; YWHAZ (IntAct) [PMID 15161933, 20618440]; ZBTB11 (BioGRID) [PMID 33961781]; ZBTB18 (IntAct) [PMID 35800763]; ZBTB24 (BioGRID) [PMID 33961781]; ZBTB48 (IntAct/BioGRID) [PMID 28514442]; ZC3H18 (BioGRID) [PMID 29298432]; ZC3H8 (BioGRID) [PMID 33961781]; ZCCHC17 (BioGRID) [PMID 33961781]; ZCRB1 (IntAct/BioGRID) [PMID 28514442, 33961781]; ZEB1 (BioGRID) [PMID 34462429]; ZFP36L2 (BioGRID) [PMID 29449217]; ZFP91 (BioGRID) [PMID 33961781]; ZFR (BioGRID) [PMID 33961781]; ZKSCAN8 (BioGRID) [PMID 33961781]; ZNF169 (IntAct/BioGRID) [PMID 28514442]; ZNF273 (BioGRID) [PMID 33961781]; ZNF316 (BioGRID) [PMID 33961781]; ZNF346 (BioGRID) [PMID 33961781]; ZNF358 (BioGRID) [PMID 33961781]; ZNF445 (BioGRID) [PMID 33961781].
RPS3 interacts with ZNF48 (BioGRID) [PMID 33961781]; ZNF574 (BioGRID) [PMID 33961781]; ZNF598 (BioGRID) [PMID 28685749]; ZNF624 (BioGRID) [PMID 33961781]; ZNF629 (BioGRID) [PMID 33961781]; ZNF638 (BioGRID) [PMID 33961781]; ZNF668 (BioGRID) [PMID 33961781]; ZNF689 (BioGRID) [PMID 33961781]; ZNF768 (BioGRID) [PMID 33961781]; ZNF777 (BioGRID) [PMID 33961781]; ZNF791 (BioGRID) [PMID 33961781]; ZNF92 (BioGRID) [PMID 33961781]; ZRANB1 (BioGRID) [PMID 35944360]; ZSCAN25 (BioGRID) [PMID 33961781].
RPS3 is in a complex with FAU (IntAct/CORUM) [PMID 14681386, 14681455, 15883184, 25901680, 30075139]; RACK1 (IntAct) [PMID 14681455, 25901680, 30075139]; RNA18S5 (IntAct) [PMID 14681455, 25901680, 30075139]; RPL10 (CORUM) [PMID 14681386]; RPL10A (CORUM) [PMID 14681386]; RPL11 (CORUM) [PMID 14681386]; RPL12 (CORUM) [PMID 14681386]; RPL13 (CORUM) [PMID 14681386]; RPL13A (CORUM) [PMID 14681386]; RPL14 (CORUM) [PMID 14681386]; RPL15 (CORUM) [PMID 14681386]; RPL17 (CORUM) [PMID 14681386]; RPL18 (CORUM) [PMID 14681386]; RPL18A (CORUM) [PMID 14681386]; RPL19 (CORUM) [PMID 14681386]; RPL21 (CORUM) [PMID 14681386]; RPL22 (CORUM) [PMID 14681386]; RPL23 (CORUM) [PMID 14681386]; RPL23A (CORUM) [PMID 14681386]; RPL24 (CORUM) [PMID 14681386]; RPL26 (CORUM) [PMID 14681386]; RPL27 (CORUM) [PMID 14681386]; RPL27A (CORUM) [PMID 14681386]; RPL28 (CORUM) [PMID 14681386]; RPL29 (CORUM) [PMID 14681386].
RPS3 is in a complex with RPL3 (CORUM) [PMID 14681386]; RPL30 (CORUM) [PMID 14681386]; RPL31 (CORUM) [PMID 14681386]; RPL32 (CORUM) [PMID 14681386]; RPL34 (CORUM) [PMID 14681386]; RPL35 (CORUM) [PMID 14681386]; RPL35A (CORUM) [PMID 14681386]; RPL36 (CORUM) [PMID 14681386]; RPL36A (CORUM) [PMID 14681386]; RPL37 (CORUM) [PMID 14681386]; RPL37A (CORUM) [PMID 14681386]; RPL38 (CORUM) [PMID 14681386]; RPL39 (CORUM) [PMID 14681386]; RPL4 (CORUM) [PMID 14681386]; RPL41 (CORUM) [PMID 14681386]; RPL5 (CORUM) [PMID 14681386]; RPL6 (CORUM) [PMID 14681386]; RPL7 (CORUM) [PMID 14681386]; RPL7A (CORUM) [PMID 14681386]; RPL8 (CORUM) [PMID 14681386]; RPL9 (CORUM) [PMID 14681386]; RPL9P7 (CORUM) [PMID 14681386]; RPL9P8 (CORUM) [PMID 14681386]; RPLP0 (CORUM) [PMID 14681386]; RPLP1 (CORUM) [PMID 14681386].
RPS3 is in a complex with RPLP2 (CORUM) [PMID 14681386]; RPS10 (IntAct/CORUM) [PMID 14681386, 14681455, 15883184, 25901680, 30075139]; RPS11 (IntAct/CORUM) [PMID 14681386, 14681455, 15883184, 25901680, 30075139]; RPS12 (IntAct/CORUM) [PMID 14681386, 14681455, 15883184, 25901680, 30075139]; RPS13 (IntAct/CORUM) [PMID 14681386, 14681455, 15883184, 25901680, 30075139]; RPS14 (IntAct/CORUM) [PMID 14681386, 14681455, 15883184, 25901680, 30075139]; RPS15 (IntAct/CORUM) [PMID 14681386, 14681455, 15883184, 25901680, 30075139]; RPS15A (IntAct/CORUM) [PMID 14681386, 14681455, 15883184, 25901680, 30075139]; RPS16 (IntAct/CORUM) [PMID 14681386, 14681455, 15883184, 25901680, 30075139]; RPS17 (IntAct/CORUM) [PMID 14681386, 14681455, 15883184, 25901680, 30075139]; RPS18 (IntAct/CORUM) [PMID 14681386, 14681455, 15883184, 25901680, 30075139]; RPS19 (IntAct/CORUM) [PMID 14681386, 14681455, 15883184, 25901680, 30075139]; RPS2 (IntAct/CORUM) [PMID 14681386, 14681455, 15883184, 25901680, 30075139]; RPS20 (IntAct/CORUM) [PMID 14681386, 14681455, 15883184, 25901680, 30075139]; RPS21 (IntAct/CORUM) [PMID 14681386, 14681455, 15883184, 25901680, 30075139]; RPS23 (IntAct/CORUM) [PMID 14681386, 14681455, 15883184, 25901680, 30075139]; RPS24 (IntAct/CORUM) [PMID 14681386, 14681455, 15883184, 25901680, 30075139]; RPS25 (IntAct/CORUM) [PMID 14681386, 14681455, 15883184, 25901680, 30075139]; RPS26 (IntAct/CORUM) [PMID 14681386, 14681455, 15883184, 25901680, 30075139]; RPS27 (CORUM) [PMID 14681386]; RPS27A (IntAct/CORUM) [PMID 14681386, 14681455, 15883184, 25901680, 30075139]; RPS28 (IntAct/CORUM) [PMID 14681386, 14681455, 15883184, 25901680, 30075139]; RPS29 (IntAct/CORUM) [PMID 14681386, 14681455, 15883184, 25901680, 30075139]; RPS3A (IntAct/CORUM) [PMID 14681386, 14681455, 15883184, 25901680, 30075139]; RPS4X (CORUM) [PMID 14681386, 15883184].
RPS3 is in a complex with RPS4Y1 (CORUM) [PMID 14681386]; RPS5 (IntAct/CORUM) [PMID 14681386, 14681455, 15883184, 25901680, 30075139]; RPS6 (IntAct/CORUM) [PMID 14681386, 14681455, 15883184, 25901680, 30075139]; RPS7 (IntAct/CORUM) [PMID 14681386, 14681455, 15883184, 25901680, 30075139]; RPS8 (IntAct/CORUM) [PMID 14681386, 14681455, 15883184, 25901680, 30075139]; RPS9 (IntAct/CORUM) [PMID 14681386, 14681455, 15883184, 25901680, 30075139]; RPSA (IntAct/CORUM) [PMID 14681386, 14681455, 15883184, 25901680, 30075139]; UBA52 (CORUM) [PMID 14681386].